ISOTRETINOIN
Homo sapiens, Harmonizome dataset DGIdb Drug Targets 2026

A retinoic acid that is all-trans-retinoic acid in which the double bond which is alpha,beta- to the carboxy group is isomerised to Z configuration. A synthetic retinoid, it is used for the treatment of severe cases of acne and other skin diseases. (Chemical Entities of Biological Interest Ontology, CHEBI_6067)

Link: https://dgidb.org/results?searchType=drug&searchTerms=ISOTRETINOIN
Set type: drug
Association: protein-drug associations by data aggregation and curation
Measurement: association by data aggregation

Genes (15):
STAT2, CA3, RAB40B, TG, LPL, RARA, TGM2, RARB, RARG, IL2RA, BCL2, TGFB1, THRB, VDR, AR
